Organism: Mus musculus
Source: Mouse Genome Informatics, Mammalian Phenotype annotations of single-gene genotypes

Genes whose perturbation gives this phenotype (54):
- Ager (advanced glycosylation end product-specific receptor): Ager<tm1.1Hyam>/Ager<tm1.1Hyam> PMID:16873687
- Apaf1 (apoptotic peptidase activating factor 1): Apaf1<tm1Mak>/Apaf1<tm1Mak> PMID:9753321
- Bax (BCL2-associated X protein): Bax<tm1Dlo>/Bax<tm1Dlo> PMID:11150333
- Bbc3 (BCL2 binding component 3): Bbc3<tm1Gpz>/Bbc3<tm1Gpz> PMID:16399862
- Bcl2l11 (BCL2 like 11): Bcl2l11<tm1.1Ast>/Bcl2l11<tm1.1Ast> PMID:17618288
- Bid (BH3 interacting domain death agonist): Bid<tm1Sjk>/Bid<tm1Sjk> PMID:10476969
- Camk2d (calcium/calmodulin-dependent protein kinase II, delta): Camk2d<tm1.1Mean>/Camk2d<tm1.1Mean> PMID:23426181
- Casp3 (caspase 3): Casp3<tm1Flv>/Casp3<tm1Flv> PMID:8934524; Casp3<m1H>/Casp3<m1H>
- Casp8 (caspase 8): Casp8<em1Hbz>/Casp8<em1Hbz> PMID:35064213
- Casp9 (caspase 9): Casp9<tm1Mak>/Casp9<tm1Mak> PMID:9708736
- Ccn1 (cellular communication network factor 1): Ccn1<tm2Lfl>/Ccn1<tm2Lfl> PMID:17318182
- Cdip1 (cell death inducing Trp53 target 1): Cdip1<Gt(IST12371A7)Tigm>/Cdip1<Gt(IST12371A7)Tigm> PMID:24139803
- Cdx2 (caudal type homeobox 2): Cdx2<tm1Mmt>/Cdx2<+> PMID:14625550
- Chd7 (chromodomain helicase DNA binding protein 7): Chd7<Gt(S20-7E1)Sor>/Chd7<+> PMID:21596839
- Ctsb (cathepsin B): Ctsb<tm1Jde>/Ctsb<tm1Jde> PMID:15472011
- Ddit3 (DNA-damage inducible transcript 3): Ddit3<tm1Aki>/Ddit3<tm1Aki> PMID:11526215; Ddit3<tm1Dron>/Ddit3<tm1Dron> PMID:9531536
- Dennd1a (DENN domain containing 1A): Dennd1a<em1Jgfu>/Dennd1a<em1Jgfu> PMID:30884041
- Dnm1l (dynamin 1-like): Dnm1l<tm1.2Hise>/Dnm1l<tm1.2Hise> PMID:19752021
- Dpp3 (dipeptidylpeptidase 3): Dpp3<tm1d(EUCOMM)Hmgu>/Dpp3<tm1d(EUCOMM)Hmgu> PMID:31295380
- E2f1 (E2F transcription factor 1): E2f1<tm1Meg>/E2f1<tm1Meg> PMID:8653790
- Eef2k (eukaryotic elongation factor-2 kinase): Eef2k<tm1Agry>/Eef2k<tm1Agry> PMID:24582807
- Entpd8 (ectonucleoside triphosphate diphosphohydrolase 8): Entpd8<tm1Ktak>/Entpd8<tm1Ktak> PMID:34548395
- Fas (Fas cell surface death receptor): Fas<lpr>/Fas<lpr> PMID:10453074
- Foxo3 (forkhead box O3): Foxo3<tm1Nmt>/Foxo3<tm1Nmt> PMID:17618288
- Ifng (interferon gamma): Ifng<tm1Yiw>/Ifng<tm1Yiw> PMID:9233639
- Inpp5d (inositol polyphosphate-5-phosphatase D): Inpp5d<tm1Rkh>/Inpp5d<tm1Rkh> PMID:12161749
- Itgam (integrin alpha M): Itgam<tm1Myd>/Itgam<tm1Myd> PMID:8986723
- Lcn2 (lipocalin 2): Lcn2<tm1Mrgr>/Lcn2<tm1Mrgr> PMID:21507940
- Lgals2 (lectin, galactose-binding, soluble 2): Lgals2<tm1.1Cfg>/Lgals2<tm1.1Cfg> PMID:23118208
- Lrp5 (low density lipoprotein receptor-related protein 5): Lrp5<tm1Kry>/Lrp5<tm1Kry> PMID:11956231
- Ltf (lactotransferrin): Ltf<tm1.2Smoc>/Ltf<tm1.2Smoc> PMID:25057912
- Map2k6 (mitogen-activated protein kinase kinase 6): Map2k6<tm1Ina>/Map2k6<tm1Ina> PMID:12824301
- Mcpt1 (mast cell protease 1): Mcpt1<tm1Hrpm>/Mcpt1<tm1Hrpm> PMID:15236182
- Mdm2 (MDM2 proto-oncogene): Mdm2<tm2.1Snj>/Mdm2<tm2.1Snj> PMID:22624716
- Mff (mitochondrial fission factor): Mff<Gt(AZ0438)Wtsi>/Mff<Gt(AZ0438)Wtsi> PMID:28288978
- Mlkl (mixed lineage kinase domain-like): Mlkl<M4Btlr>/Mlkl<M4Btlr>
- Myh10 (myosin, heavy polypeptide 10, non-muscle): Myh10<tm3.1Rsad>/Myh10<tm3.1Rsad> PMID:24825879
- Nlrp9b (NLR family, pyrin domain containing 9B): Nlrp9b<em1Flv>/Nlrp9b<em1Flv> PMID:28636595
- Noa1 (nitric oxide associated 1): Noa1<tm1Tze>/Noa1<tm1Tze> PMID:21118999
- Nox4 (NADPH oxidase 4): Nox4<tm1Kkr>/Nox4<tm1Kkr> PMID:21391892
- Ociad1 (OCIA domain containing 1): Ociad1<tm1.1Msin>/Ociad1<tm1.1Msin> PMID:30952670
- Pacs2 (phosphofurin acidic cluster sorting protein 2): Pacs2<Gt(OST426086)Lex>/Pacs2<Gt(OST426086)Lex> PMID:18296443
- Prtn3 (proteinase 3): Prtn3<tm1.1Hrlu>/Prtn3<tm1.1Hrlu> PMID:25180606
- Ptpn6 (protein tyrosine phosphatase, non-receptor type 6): Ptpn6<me>/Ptpn6<me> PMID:11145649
- Rasa3 (RAS p21 protein activator 3): Rasa3<scat>/Rasa3<scat> PMID:29922180
- Rb1 (RB transcriptional corepressor 1): Rb1<tm1.1Jyjw>/Rb1<tm1.1Jyjw> PMID:12360286; Rb1<tm1Jyjw>/Rb1<tm1Jyjw> PMID:12360286; Rb1<tm1Jyjw>/Rb1<+> PMID:12360286; 1 more
- Rel (Rel proto-oncogene, NFKB subunit): Rel<tm1Hcl>/Rel<tm1Hcl> PMID:14568969
- Sarm1 (sterile alpha and HEAT/Armadillo motif containing 1): Sarm1<tm1Aidi>/Sarm1<tm1Aidi> PMID:17724133
- Serpina3k (serine (or cysteine) peptidase inhibitor, clade A, member 3K): Serpina3k<em1(IMPC)J>/Serpina3k<em1(IMPC)J> PMID:37175519
- Sim1 (single-minded family bHLH transcription factor 1): Sim1<tm1Jlmd>/Sim1<tm1Jlmd> PMID:17356169
- Thbs2 (thrombospondin 2): Thbs2<tm1Bst>/Thbs2<tm1Bst> PMID:11387198
- Tnf (tumor necrosis factor): Tnf<tm1Ljo>/Tnf<tm1Ljo> PMID:12496444
- Trp53 (transformation related protein 53): Trp53<tm1Brd>/Trp53<tm1Brd> PMID:17332334; Trp53<tm1Brd>/Trp53<tm1Brd> PMID:11150333; Trp53<tm3Wahl>/Trp53<tm3Wahl> PMID:16616333; 2 more
- Trp63 (transformation related protein 63): Trp63<tm1Fmc>/Trp63<tm1Fmc> PMID:21982646

Further genes annotated to more specific terms (160):
Aifm1 Mapk8 Slc6a3 Stat1 Thbs1 Dusp4 Unc5a Spp1 Sh3yl1 Faf1 Aqp8 Cd44 Steap3 Map3k12 Trpc5 Camk2g Lum Aldh1a3 Cd247 Panx1 Def6 Fcgr2b Dap3 Sostdc1 Map3k6
Tnfrsf25 Ccdc80 Mapt Fah Mapk9 Cd274 Tnfrsf1a Hipk2 Pdgfrb Sppl2a Ifnar1 Plg Rhoh Cnbp Gpr37 Prkdc Bmf Pkn1 Phex Serpinb9 Hif1a Tlr2 Bnip3 Bag6 Rassf5
Plat Havcr2 Birc3 Tnfrsf1b Tlr7 Ero1a Maob Grin1 Prkce Tgfbi Ccdc86 Stk38 Sh3glb1 Cxcr4 Nr3c1 Dnase1 Ets1 Fgl2 Trim27 Ucp2 Fadd Fasl Egln3 Mmp9 Cyp11a1
Tmem175 Ms4a7 Mutyh Prf1 Casp6 Rapgef3 Mgst2 Trex2 Aim2 Rarres1 Ncoa3 Bub1 Sost Surf1 Pi4ka Perp Snca Dcc Mirc14 Maged1 Ptpn11 Trim29 Klf13 Fgf8 Bach1
Dtx1 Ptgs2 Sncg Gzmb Mapk8ip1 Fmc1 Casp4 Ly96 Hrk Mir326 Ppp1r9b Stim2 Agtr2 H2bc21 Casp7 Nos1 Jun Tlr4 Nr4a1 Casp12 Moap1 Tgfb3 Pla2g4a Parp1 Ddit4
Fos Mlf1 Mapkapk2 Prkcq Otud7b Taf4 Smad3 Mefv S1pr2 Ube2k Eef1e1 Mtor Rasd1 Ngfr Gt(ROSA)26Sor Mdm4 Tmem109 Grm2 Mapk10 Ticam1 Acp1 Ccl2 Zfp110 Dffa Cdk6
Wdr83 Dapk1 Tcra-J Rnasel Ntf5 Ret Ndrg2 Ptpn22 Map2k3 Srr

Phenotype: decreased apoptosis
less than normal cell death
Identifier: MP:0006043
Synonyms: reduced apoptosis
Parent terms: is a abnormal apoptosis; is a decreased cell death
Child terms with annotated genes: decreased neuron apoptosis (70); decreased cardiomyocyte apoptosis (8); decreased T cell apoptosis (34); decreased B cell apoptosis (13); decreased hepatocyte apoptosis (9); decreased splenocyte apoptosis (8); decreased keratinocyte apoptosis (3); decreased activation-induced B cell apoptosis (3); decreased activation-induced cell death of T cells (2); decreased macrophage apoptosis (12); decreased kidney apoptosis (10); decreased dendritic cell apoptosis (1); decreased fibroblast apoptosis (16); decreased embryonic tissue cell apoptosis (2); decreased chondrocyte apoptosis (1); decreased retina apoptosis (6); decreased periocular mesenchyme apoptosis (1); decreased osteoblast apoptosis (1); decreased ovary apoptosis (1)
